Relations of Homo sapiens REXO2 in curated interaction databases, through Pathway Commons

REXO2 interacts with ABHD10 (BioGRID) [PMID 31536960]; ATG5 (IntAct) [PMID 17353931]; CS (BioGRID) [PMID 31536960]; CUTA (BioGRID) [PMID 31536960]; DLD (BioGRID) [PMID 31536960]; DNAJC5 (BioGRID) [PMID 31536960]; ECI1 (BioGRID) [PMID 31536960]; EIF1B (IntAct) [PMID 17353931]; HMGCS1 (BioGRID) [PMID 31536960]; HNF4A (BIND) [PMID 14988562]; HSPA1A (BioGRID) [PMID 32687490]; HSPA1B (BioGRID) [PMID 32687490]; HSPA5 (BioGRID) [PMID 26344197]; HSPA7 (BioGRID) [PMID 32687490]; HSPD1 (BioGRID) [PMID 26344197]; HTRA2 (BioGRID) [PMID 31536960]; MCC (IntAct) [PMID 17353931]; MDH1 (BioGRID) [PMID 31536960]; MPG (IntAct) [PMID 17353931]; MYL6 (BioGRID) [PMID 26344197]; NFU1 (BioGRID) [PMID 31536960]; OAT (BioGRID) [PMID 31536960]; PITRM1 (BioGRID) [PMID 31536960]; PMS2 (BioGRID) [PMID 26344197]; RGSL1 (BioGRID) [PMID 35831314].
REXO2 interacts with SCLY (BioGRID) [PMID 26344197]; SEPHS1 (BioGRID) [PMID 26344197]; SERPINB5 (BioGRID) [PMID 35831314]; SNX27 (BioGRID) [PMID 34315543]; SOD2 (BioGRID) [PMID 31536960]; SUCLA2 (BioGRID) [PMID 31536960]; SUCLG1 (BioGRID) [PMID 31536960]; TRAF6 (IntAct) [PMID 17353931]; TRIM67 (BioGRID) [PMID 36215168]; TSFM (BioGRID) [PMID 31536960]; TXNDC17 (BioGRID) [PMID 26344197]; TYMS (BioGRID) [PMID 26344197]; YWHAB (BioGRID) [PMID 31536960].